Organism: Homo sapiens
Source: DisGeNET, all sources
Class: Neoplastic Process

Score below 0.1, mostly text-mined (15):
TP53, ATM, BCL2, BCR, CDKN1B, CDKN2A, IFNA1, IFNA13, MLH1, MYC, NRAS, TRBV20OR9-2, PDLIM7, CIB1, RTEL1

Disease: Childhood Immunoblastic Lymphoma
UMLS: C0278844
